Organism: Homo sapiens
Source: DisGeNET, curated associations
Class: Pathologic Function

Associated genes (28):
- TP53 (tumor protein p53): score 0.50; CTD; 1 papers
- NOS3 (nitric oxide synthase 3): score 0.31; CTD; 1 papers
- PPARG (peroxisome proliferator activated receptor gamma): score 0.31; CTD; 2 papers
- SOD1 (superoxide dismutase 1): score 0.31; CTD; 1 papers
- ACTA2 (actin alpha 2, smooth muscle): score 0.30; CTD; 1 papers
- ADORA1 (adenosine A1 receptor): score 0.30; CTD; 1 papers
- ADORA3 (adenosine A3 receptor): score 0.30; CTD; 1 papers
- AVP (arginine vasopressin): score 0.30; CTD; 2 papers
- BAX (BCL2 associated X, apoptosis regulator): score 0.30; CTD; 1 papers
- SERPINH1 (serpin family H member 1): score 0.30; CTD; 1 papers
- CD68 (CD68 molecule): score 0.30; CTD; 1 papers
- CKM (creatine kinase, M-type): score 0.30; CTD; 1 papers
- CP (ceruloplasmin): score 0.30; CTD; 2 papers
- EGR1 (early growth response 1): score 0.30; CTD; 1 papers
- CXCR3 (C-X-C motif chemokine receptor 3): score 0.30; CTD; 1 papers
- HMOX1 (heme oxygenase 1): score 0.30; CTD; 2 papers
- IL6 (interleukin 6): score 0.30; CTD; 1 papers
- OXT (oxytocin/neurophysin I prepropeptide): score 0.30; CTD; 1 papers
- PCNA (proliferating cell nuclear antigen): score 0.30; CTD; 1 papers
- PLAU (plasminogen activator, urokinase): score 0.30; CTD; 2 papers
- MAPK9 (mitogen-activated protein kinase 9): score 0.30; CTD; 1 papers
- REN (renin): score 0.30; CTD; 1 papers
- S100A4 (S100 calcium binding protein A4): score 0.30; CTD; 1 papers
- CXCL12 (C-X-C motif chemokine ligand 12): score 0.30; CTD; 1 papers
- SOD2 (superoxide dismutase 2): score 0.30; CTD; 2 papers
- SST (somatostatin): score 0.30; CTD; 1 papers
- XDH (xanthine dehydrogenase): score 0.30; CTD; 1 papers
- CYCS (cytochrome c, somatic): score 0.30; CTD; 1 papers

Disease: Ischemia
UMLS: C0022116
